Relations of Homo sapiens TPD52L1 in curated interaction databases, through Pathway Commons

TPD52L1 interacts with ABL2 (IntAct/BioGRID) [PMID 21988832]; AGMAT (BioGRID) [PMID 33961781]; AZIN2 (IntAct/BioGRID) [PMID 28514442, 33961781]; BAP1 (BioGRID) [PMID 35446349]; BASP1 (BioGRID) [PMID 35831314]; CAP1 (BioGRID) [PMID 35831314]; DAPK1 (IntAct/BioGRID) [PMID 29513927]; DPYSL2 (BioGRID) [PMID 35831314]; EIF3J (IntAct/BioGRID/HPRD) [PMID 16169070]; EPN3 (BioGRID) [PMID 33961781]; FHIP2A (IntAct) [PMID 34882091]; GABBR1 (BioGRID) [PMID 33961781]; GOPC (BioGRID) [PMID 33961781]; GPR135 (IntAct/BioGRID/HPRD) [PMID 16169070]; GRIN3B (BioGRID) [PMID 33961781]; GSKIP (BioGRID) [PMID 33961781]; HDAC1 (IntAct/BioGRID/HPRD) [PMID 16169070]; ISYNA1 (BioGRID) [PMID 26344197]; KCTD12 (BioGRID) [PMID 33961781]; LAMTOR1 (BioGRID) [PMID 34079125]; MAL2 (BIND/BioGRID/HPRD) [PMID 11549320]; MAP3K5 (HPRD) [PMID 14761963]; NPM3 (BioGRID) [PMID 26344197]; PAK6 (IntAct/BioGRID) [PMID 21988832]; PBX3 (IntAct/BioGRID) [PMID 32296183].
TPD52L1 interacts with PSMC3 (IntAct/BioGRID) [PMID 26186194, 28514442, 33961781]; RNF40 (BioGRID) [PMID 35831314]; S100A2 (BioGRID) [PMID 35831314]; SFN (IntAct) [PMID 19732746]; TNFRSF1B (BioGRID) [PMID 33961781]; TNIP2 (BioGRID) [PMID 27609421]; TPD52 (BIND/IntAct/BioGRID/HPRD) [PMID 9484778, 32296183, 33961781]; TPD52L2 (BIND/IntAct/BioGRID/HPRD) [PMID 9484778, 28514442, 33961781]; TPD52L3 (IntAct/BioGRID/HPRD) [PMID 16631610, 33961781]; TXNL4A (BioGRID) [PMID 33961781]; UBR5 (BioGRID) [PMID 26344197]; UCHL3 (BioGRID) [PMID 26344197]; YAE1 (IntAct/BioGRID/HPRD) [PMID 16169070]; YWHAB (IntAct/BioGRID/HPRD) [PMID 12963375, 24255178]; YWHAG (IntAct/BioGRID) [PMID 36931259]; YWHAH (IntAct/BioGRID) [PMID 36931259]; YWHAQ (IntAct/BioGRID) [PMID 23444366, 36931259]; YWHAZ (IntAct/HPRD) [PMID 12963375].